Organism: Danio rerio
Source: Alliance of Genome Resources disease annotations
Evidence codes: IEA electronic annotation

Associated genes (1):
- cep290 (centrosomal protein 290): implicated via orthology, IEA based on CEP290 (Hsa), Cep290 (Mmu)

Disease: Leber congenital amaurosis 10
A Leber congenital amaurosis that is characterized by severe infantile-onset cone-rod dystrophy with high hyperopia and severe ERG abnormalities and has material basis in mutation in the CEP290 gene on chromosome 12q21.32.
Identifier: DOID:0110291
Synonyms: LCA10
Parent terms: is a monogenic disease; is a Leber congenital amaurosis
